# PMC5859839 F7

Organism: Homo sapiens
Source: Enrichr library PFOCR Pathways 2023
Set type: genes read from a pathway figure of a published paper
Resource: https://pfocr.wikipathways.org/

Genes (48):
ABL1, AK2, AKR1C18, AKR1C3, AKT2, BRAF, BTK, CALM2, CDC42, EGFR, EIF4E, ESR2, FGFR2, GRB2, HK1, HMGCR, IGF1R, IL2, INSR, JAK3, KDR, KIT, MAP2K1, MAPK12, MAPK14,
MAPKAPK2, MET, MMP2, MTOR, NOS2, NOS3, PGF, PLA2G10, PLAU, PPARG, PRKACA, PTK2, RAC2, RAF1, RHOA, RXRA, SELE, SRC, STS, SYK, TEK, TNF, XIAP

Study: PMC5859839
